CRYGS (Homo sapiens): relations recorded in MSigDB transcription factor motif sets

CRYGS has its expression controlled by CRX; FOXM1; FOXO4; JUN; MAFG; NFE2; NFE2L2; PITX2.